immunodeficiency 85
Homo sapiens, Alliance of Genome Resources disease annotations

A primary immunodeficiency disease characterized by onset of atopic eczema and recurrent respiratory infections in the first decade of life that has material basis in heterozygous mutation in the TOM1 gene on chromosome 22q12.

Identifier: DOID:0061055
Synonyms: IMD85; immunodeficiency 85 and autoimmunity
Parent terms: is a autosomal dominant disease; is a autoimmune disease; is a primary immunodeficiency disease
Evidence codes: IAGP association of genotype and phenotype

Associated genes (1):
- TOM1 (target of myb1 membrane trafficking protein): implicated, IAGP
